# PRDM16

Organism: Homo sapiens
Source: miEAA, NPInter mature

microRNAs (3):
hsa-miR-346, hsa-miR-221-3p, hsa-miR-615-3p
